cyclin D2-CDK4 complex
Bos taurus, Gene Ontology annotations

A protein complex consisting of cyclin D2 and cyclin-dependent kinase 4 (CDK4). Cyclins are characterized by periodicity in protein abundance throughout the cell cycle. Cyclin-dependent kinases represent a family of serine/threonine protein kinases that become active upon binding to a cyclin regulatory partner.

Identifier: GO:0097129
Parent terms: is a cyclin-dependent protein kinase holoenzyme complex
Aspect: cellular component
Evidence codes: IEA electronic annotation

Genes annotated directly (1):
- CDKN2D (cyclin dependent kinase inhibitor 2D): part of, IEA
